Organism: Homo sapiens
Source: Enrichr library Rare Diseases AutoRIF Gene Lists
Set type: genes associated with a disease
Resource: https://amp.pharm.mssm.edu/geneshot/

Genes (85):
- ALK (ALK receptor tyrosine kinase)
- ARX (aristaless related homeobox)
- BAD (BCL2 associated agonist of cell death)
- BCR (BCR activator of RhoGEF and GTPase)
- C4A (complement C4A (Chido/Rodgers blood group))
- CCL11 (C-C motif chemokine ligand 11)
- CCL17 (C-C motif chemokine ligand 17)
- CCL19 (C-C motif chemokine ligand 19)
- CCL21 (C-C motif chemokine ligand 21)
- CCL22 (C-C motif chemokine ligand 22)
- CCL4 (C-C motif chemokine ligand 4)
- CCL5 (C-C motif chemokine ligand 5)
- CCR4 (C-C motif chemokine receptor 4)
- CCR7 (C-C motif chemokine receptor 7)
- CD14 (CD14 molecule)
- CD163 (CD163 molecule)
- CD19 (CD19 molecule)
- CD27 (CD27 molecule)
- CD38 (CD38 molecule)
- CD4 (CD4 molecule)
- CD5 (CD5 molecule)
- CDR2 (cerebellar degeneration related protein 2)
- CELF1 (CUGBP Elav-like family member 1)
- CELF3 (CUGBP Elav-like family member 3)
- CGN (cingulin)
- CHI3L1 (chitinase 3 like 1)
- COIL (coilin)
- CXCL1 (C-X-C motif chemokine ligand 1)
- CXCL10 (C-X-C motif chemokine ligand 10)
- CXCL11 (C-X-C motif chemokine ligand 11)
- CXCL12 (C-X-C motif chemokine ligand 12)
- CXCL13 (C-X-C motif chemokine ligand 13)
- CXCL9 (C-X-C motif chemokine ligand 9)
- CXCR3 (C-X-C motif chemokine receptor 3)
- CXCR5 (C-X-C motif chemokine receptor 5)
- DDT (D-dopachrome tautomerase)
- DLG4 (discs large MAGUK scaffold protein 4)
- DPYSL5 (dihydropyrimidinase like 5)
- EIF2B1 (eukaryotic translation initiation factor 2B subunit alpha)
- EIF2B2 (eukaryotic translation initiation factor 2B subunit beta)
- FH (fumarate hydratase)
- FMR1 (fragile X messenger ribonucleoprotein 1)
- GABRB2 (gamma-aminobutyric acid type A receptor subunit beta2)
- GDA (guanine deaminase)
- GFAP (glial fibrillary acidic protein)
- GLUD2 (glutamate dehydrogenase 2)
- GPI (glucose-6-phosphate isomerase)
- HNRNPK (heterogeneous nuclear ribonucleoprotein K)
- HP (haptoglobin)
- HRC (histidine rich calcium binding protein)
- ICAM1 (intercellular adhesion molecule 1)
- IGLON5 (IgLON family member 5)
- IL18 (interleukin 18)
- KCNC3 (potassium voltage-gated channel subfamily C member 3)
- KCTD7 (potassium channel tetramerization domain containing 7)
- KHSRP (KH-type splicing regulatory protein)
- KIN (Kin17 DNA and RNA binding protein)
- KY (kyphoscoliosis peptidase)
- LGI1 (leucine rich glioma inactivated 1)
- MAP2 (microtubule associated protein 2)
- MUSK (muscle associated receptor tyrosine kinase)
- MYC (MYC proto-oncogene, bHLH transcription factor)
- MYCN (MYCN proto-oncogene, bHLH transcription factor)
- NAV1 (neuron navigator 1)
- NLK (nemo like kinase)
- NLRP3 (NLR family pyrin domain containing 3)
- NTS (neurotensin)
- OAT (ornithine aminotransferase)
- PAPPA (pappalysin 1)
- PHOX2B (paired like homeobox 2B)
- POMC (proopiomelanocortin)
- POR (cytochrome p450 oxidoreductase)
- PRKN (parkin RBR E3 ubiquitin protein ligase)
- S100B (S100 calcium binding protein B)
- SCN1A (sodium voltage-gated channel alpha subunit 1)
- SGCE (sarcoglycan epsilon)
- SOX1 (SRY-box transcription factor 1)
- SRI (sorcin)
- SST (somatostatin)
- TNFRSF13C (TNF receptor superfamily member 13C)
- TNFRSF17 (TNF receptor superfamily member 17)
- TNFSF13B (TNF superfamily member 13b)
- TYR (tyrosinase)
- VIP (vasoactive intestinal peptide)
- ZAN (zonadhesin)

Gene set: Dancing eyes-dancing feet syndrome
